# Pontine reticular nucleus, caudal part

Organism: Mus musculus
Source: Enrichr library Allen Brain Atlas
Set type: genes expressed above or below the brain average in a brain structure
Resource: http://www.brain-map.org/

Up-regulated or higher (301):
Abcc2, Abhd10, Acbd3, Adamtsl2, Adamtsl4, Agpat3, Agr3, Agrn, Allc, Angpt4, Ankrd28, Ankrd35, Ankrd55, Anln, Ano4, Ap3s2, Apcs, Apln, Apobr, Ar, Armcx5, Armcx6, Atg2a, Atp8b1, Aurkb,
Baz2b, Bcl10, Blmh, Bmp8a, C10ORF88, C12ORF65, C2cd2, C4ORF22, C9ORF85, Ca13, Calhm4, Capza3, Cast, Ccdc127, Cd83, Cda, Cdr2, Chaf1a, Chaf1b, Clcn5, Clec11a, Clybl, Coq7, Corin, Cpap,
Crbn, Crebl2, Crygs, Csta1, Cstb, Ctrc, Dach2, Dbh, Dcp1b, Dcun1d4, Ddt, Ddx47, Dmp1, Dnlz, Dtd1, Edem1, Edil3, Eif1b, Eif3f, Eif5a2, Elf4, Elovl1, Emilin3, Enkur, Entpd3,
Eps8l1, Erc1, Ermp1, Esyt1, Evpl, Exog, Exosc4, Fam124b, Fam170b, Fam78b, Fan1, Fbxo17, Fgf15, Fgfr4, Fggy, Fndc8, Frs3, Ftmt, Galm, Galntl5, Gcsh, Gem, Gfral, Gfus, Gjb1,
Gkap1, Glb1, Glra4, Glrx3, Gmps, Gpha2, Gphn, Gpr37, Gpr75, Grb7, Grhpr, Gstm1, Gtpbp8, Hao1, Hhatl, Hif1an, Hmmr, Hmox1, Hoxb13, Hspg2, Dap, Ifnk, Impg1, Insl6, Itgad,
Itpr3, Jkamp, Kat5, Kcna3, Kcnk18, Kcnk9, Kdm5d, KIAA1324L, Kif12, Klf1, Krt16, Lhx5, LOC730159, Lrit2, Lrrc27, Lrrc49, Lrrc69, Lrrc8c, M6pr, Mfsd6l, Mkks, Mkrn2, Mmel1, Mrgprf, Mrpl19,
Mrpl22, Mrpl47, Mrpl9, Mrps11, Msgn1, Msto1, Mto1, Mybphl, Myom3, Napsa, Nbas, Ncoa4, Ndufaf2, Neurod4, Nhlrc1, Nif3l1, Nkrf, Nod2, Nodal, Myc, Nsun4, Odf4, Optn, Or10j5, Or2b11,
Or4q3, Orai1, P2rx6, P2ry14, Pabir2, Pam16, Pcdhga2, Pdcl3, Pdgfrl, Pdlim2, Pepd, Pex14, Pgghg, Pglyrp2, Pgm3, Pilrb1, Pkmyt1, Plac8, Pld1, Plg, Plscr5, Plxna3, Polm, Pon3, Ppip5k2,
Ppp2r2b, Prkra, Prodh2, Prss42, Psma8, Psmd5, Psmg2, Ptpru, Pycr2, Pycr3, Qprt, Rab30, Ramac, Rbm27, Reg3a, Rel, Rhag, Rhbdd3, Rimkla, Rnf128, Rtn4ip1, S100b, S1pr3, Samd11, Scaper,
Sec24a, Senp5, Serpina11, Spp1, Sgpp1, Sgpp2, Skp2, Slbp, Slc18a3, Slc35a3, Slc36a4, Slc38a4, Slc39a14, Slc45a3, Slc6a2, Slc7a13, Snrpd3, Snx6, Sord, Spaca3, Spryd4, Spsb2, Stk3, Stk31, Stk32a, Sv2c,
Syce2, Taf5, Taok2, TAS2R7, Tbc1d2b, Tbx15, Tbx21, Tbxas1, Tff3, Tgfb1i1, Tjp3, Tll1, Tm7sf2, Tmed1, Tmem17, Tmem62, Tmem87a, Tmigd1, Tmprss12, Tmprss7, Tmtc3, Tonsl, Traf3, Trim36, Trim7,
Trim8, Tshr, Ttbk2, Ttf2, Tubb4a, Tyrp1, Ublcp1, Ufc1, Upf2, Usp39, Usp42, Usp8, Vegfd, Vsx2, Wnt2b, Xk, Yars1, Yipf2, Ypel5, Zcchc17, Zcwpw1, Zfp3, Zkscan6, ZNF169, Zscan29

Down-regulated or lower (300):
Abca12, Abcb7, Abcc4, Acot2, Adam20, Agmo, Alas2, Alpk1, Amhr2, Amotl2, Anpep, Apobec4, Arl13b, Arl15, Arpc2, Arx, Atp7a, Axin2, Bahcc1, Bicdl2, Bmp2k, Bsx, C16ORF46, C1ORF112, C1ORF189,
C1qa, C1qc, C21ORF62, C2ORF49, C3ar1, C3ORF70, Cabp5, Cacna1g, Calb1, Calhm5, Camk2a, Ccdc57, Ccdc82, Ccl24, Cd300e, Cd300ld, Cd37, Cd38, Cd3d, Cd44, Cdh1, Cdk5r1, Celf2, Celf3, Ciz1,
Cldn19, CLEC18B, Clrn1, Col1a1, Col22a1, Col8a2, Cpne2, Crx, Crym, Cryzl1, Csf3r, Cst5, Ctdsp1, Cul4b, Cyp20a1, CYP21A2, Cyria, Dclre1a, Dctpp1, Dgkg, Disp3, Dlx4, Dppa2, Dsc3, DUSP13,
E2f3, Ednrb, Efna1, Efna2, Egfr, Emilin1, Hlf, Epor, Epsti1, Erlin2, Ets2, Etv5, Exoc3l2, Eya1, Fabp7, Fam180a, Fcgr2b, Ffar3, Fgfbp1, Flt3l, Foxg1, Foxs1, Frem1, Frmd6, Frmpd2,
Fzd3, Gal3st2, Gdf6, Gins2, Gkn2, Glb1l2, Gldc, Gnb4, Gpr146, Gpr15, Gpr20, Gpr33, Grik3, Grk3, Hes5, Hivep2, Hk3, Id2, Id4, Igfbp5, Igsf9, Il17ra, Iqgap2, Irf5, Itgal,
Itgb2, Itm2c, Kcne5, Kcnip2, Klf4, Klf5, Klk12, Lect2, Leng8, Lhx9, Lipg, Lonrf3, Lpcat3, Ly6d, Mageh1, Malt1, Map7d3, Mc1r, Mcoln2, Mef2c, Mfge8, Mgat5b, Mgst1, Mmd, Mov10,
Mrpl14, Msl1, Msr1, Mtnr1b, Mybpc2, Nalcn, Narf, Nat14, Nckap1l, Ndp, Ndufb11, Necap2, Nedd4l, Nek11, Nexn, Nkd1, Nppc, Npy1r, Nr1i2, Nr3c1, Nsmce4a, Ntsr2, Oip5, Olah, Opn1mw,
Or4e2, Or51b6, Or9a2, Osgep, Otud6a, P3h3, Pcdh8, Pcdha1, Pcdha10, Pcdha4, Pcdhga10, Pcdhga12, Pcdhga5, Pcdhga8, Pcdhga9, Pcdhgb2, PCDHGB3, Pcdhgb5, Pcdhgb6, Pdgfc, Pdx1, Pdxp, Pdzrn4, Plec, Plxnb2,
Pole, Polr2d, Popdc1, Prex2, Prkaa2, Prkcg, Pkd1, Prr15l, Psmb8, Ptpn2, Pum2, Rangrf, Rapgefl1, Rasal3, Rbm14, Rdh5, Reln, Rfc5, Rhbg, Rims2, Cck, Ripor2, Rnf169, Rorb, Rpl27,
Rreb1, Rtn4rl1, Saxo2, Sdc3, Serpinb9, Sfxn1, Sh3bp2, Six3, Slc12a1, Slc13a2, Slc16a11, Slc25a41, Slc44a5, Slc47a1, Slc52a2, Slc66a1, Slc7a11, Smarca1, Sox14, Spag8, Spatc1, Spmip8, Sprn, Srgap1, Srsf11,
Sstr1, Steap3, Stk26, Strc, Sult1b1, Sumo2, Synpr, Syt16, Sytl4, Tac1, Tes, Timp3, Tinagl1, Tm9sf1, Tmem121b, Tmem196, Tmem202, Tmem229a, Tmem47, Tmem91, Tmod4, Tnfrsf18, Tnik, Tom1l1, Top2b,
Tram1, Trps1, Ttyh1, Txn2, Txnl4b, Ucp2, UGT2B7, Unc5c, Unc5d, Unk, Vamp7, Wnt10a, Xrcc1, Zbtb37, Zbtb8b, Zcchc24, Zfpl1, Zic1, Zic4, Zmynd11, ZNF14, ZNF43, ZNF613, ZNF7, Zp2
